GO term: aspartic-type endopeptidase activity
Species: Schizosaccharomyces pombe
Database: Gene Ontology annotations
Description: Catalysis of the hydrolysis of internal, alpha-peptide bonds in a polypeptide chain by a mechanism in which a water molecule bound by the side chains of aspartic residues at the active center acts as a nucleophile.
Identifier: GO:0004190
Synonyms: aspartic endopeptidase activity
Parent terms: is a endopeptidase activity; is a aspartic-type peptidase activity
Child terms with annotated genes: aspartic endopeptidase activity, intramembrane cleaving (1)
Aspect: molecular function
Evidence codes: IBA biological aspect of ancestor; IDA direct assay; IEA electronic annotation

Genes annotated directly (3):
- sxa1 (aspartic protease Sxa1): enables, IEA; IBA
- yps1 (yapsin Yps1): enables, IDA PMID:11115118; IEA; IBA
- mud1 (UBA domain protein Mud1): enables, IEA; IBA

Further genes annotated to more specific terms (1):
- ypf1 (aspartic endopeptidase Ypf1)
